HIC1 (HIC ZBTB transcriptional repressor 1) (part 2 of 2)
Homo sapiens, TFLink, small- and large-scale evidence

Targets, continued:
MREG, MROH1, MRPL18, MRPL34, MRPL38, MRPL44, MRPL49, MRPL51, MRPS12, MRPS35, MSANTD2, MSH3, MSH6, MSI2, MSL1, MSL2, MSRB2, MST1, MSX1, MT1X, MT2A, MTA2, MTAP, MTARC2, MTCL2,
MTDH, MTF2, MTFR1, MTG1, MTHFD1L, MTHFD2, MTHFD2L, MTHFS, MTIF3, MTMR4, MTRR, MTSS1, MTTP, MTUS1, MUC1, MUC20, MVB12A, MVB12B, MVP, MX1, MXD1, MXI1, MXRA7, MYADM, MYBPHL,
MYC, MYCBP2, MYCBPAP, MYD88, MYEOV, MYH9, MYL6B, MYLIP, MYNN, MYO15A, MYO18A, MYO19, MYO1C, MYO1G, MYO5A, MYO5B, MYO5C, MYO7B, MYO9B, MYOF, MYOM2, MYOM3, MYORG, MYRF, MZB1,
MZF1, MZT2A, MZT2B, N4BP1, N4BP2, N4BP2L1, N4BP3, NAA15, NAA38, NAA40, NAALADL2, NACC2, NADK, NADSYN1, NAE1, NAGA, NAGK, NAGLU, NAGS, NAMPT, NANOS3, NANS, NAP1L1, NAPA, NBEA,
NBEAL2, NBL1, NBN, NCAPD2, NCAPD3, NCAPG2, NCEH1, NCF2, NCF4, NCKAP1, NCKAP5L, NCOA2, NCOA4, NCOR2, NCR2, NCR3, NCR3LG1, NDEL1, NDFIP2, NDRG1, NDRG2, NDUFAF3, NDUFAF7, NDUFC1, NDUFV2,
NDUFV3, NEBL, NECAB3, NECAP1, NEDD1, NEDD4L, NEDD9, NEGR1, NEIL1, NEK6, NEK8, NELFA, NEMP2, NET1, NEURL1B, NEURL2, NEUROG3, NFAT5, NFATC1, NFATC3, NFE2L2, NFE2L3, NFIA, NFKB2, NFKBIA,
NFKBID, NFKBIZ, NGLY1, NGRN, NHSL2, NIBAN1, NIBAN2, NID2, NIF3L1, NIN, NINJ1, NINJ2, NIPAL1, NIPAL2, NIPAL4, NKD1, NKX2-5, NLGN1, NLGN2, NLRC3, NLRC5, NLRP1, NLRP3, NLRX1, NME7,
NMNAT1, NMT1, NMT2, NOC3L, NOCT, NOD1, NOG, NOL3, NOL4L, NOM1, NONO, NOP2, NOS1AP, NOS3, NOSIP, NOTCH1, NOXO1, NPAS1, NPHP3, NPLOC4, NPTX1, NQO1, NQO2, NR1I2, NR2C2,
NR3C1, NR4A3, NREP, NRG4, NRN1, NRP1, NRP2, NSD2, NSMCE1, NSUN6, NT5DC3, NT5E, NTNG2, NTRK1, NTRK3, NUB1, NUCB2, NUDT10, NUDT14, NUDT15, NUDT19, NUDT2, NUDT9, NUMA1, NUMB,
NUP107, NUP210, NUP37, NUP42, NUP43, NXPE3, OAS2, OASL, OBSL1, OCC1, OCIAD2, ODAD1, ODC1, ODR4, OGA, OGFRL1, OGG1, OGT, OLFM2, OLFML2A, OMA1, OPA1, OPLAH, ORAI1, ORAI2,
ORMDL3, OSBP2, OSBPL11, OSBPL1A, OSBPL3, OSBPL5, OSBPL8, OSM, OTUD1, OTUD4, OTUD5, OTULIN, OVOL1, OXSM, P2RX1, P2RX7, P2RY11, P2RY6, P2RY8, P3H4, P4HA1, P4HA2, PA2G4, PAAT, PABIR2,
PABPC4, PACSIN1, PAFAH1B1, PAK6, PALD1, PALLD, PALM2AKAP2, PALS2, PAM, PANK4, PANO1, PANX1, PAOX, PAQR4, PARD6A, PARK7, PARL, PARP1, PARP10, PARP15, PARP16, PARP2, PARPBP, PARVB, PARVG,
PASK, PATJ, PATL2, PATZ1, PAX5, PBK, PBX3, PCBD2, PCBP1, PCED1B, PCGF5, PCID2, PCK2, PCLAF, PCLO, PCMTD1, PCOLCE, PCSK7, PCTP, PCYT1A, PDCD1, PDCD10, PDCD6, PDE12, PDE1B,
PDE2A, PDE4A, PDE4C, PDE4D, PDE4DIP, PDE7A, PDE7B, PDGFA, PDGFB, PDIA2, PDIA5, PDK4, PDLIM2, PDLIM4, PDLIM7, PDP1, PDP2, PDS5A, PDS5B, PDXDC1, PDXK, PDZD9, PEA15, PECAM1, PECR,
PELI2, PELO, PEPD, PER1, PER2, PES1, PEX11B, PEX3, PEX5, PFAS, PFKFB2, PFKL, PFKM, PFKP, PFN1, PFN2, PGAP1, PGAP2, PGAP6, PGBD3, PGGT1B, PHACTR2, PHACTR4, PHC2, PHF1,
PHF11, PHF12, PHF21A, PHKA1, PHLDA2, PHLPP1, PHPT1, PHTF1, PHTF2, PHYH, PHYKPL, PI16, PI4K2B, PIAS2, PICALM, PIF1, PIGV, PIGW, PIGX, PIH1D1, PIK3AP1, PIK3CA, PIK3CB, PIK3CD, PIK3R1,
PIKFYVE, PILRB, PIM1, PIM3, PIN4, PIP4K2B, PIP5KL1, PIPOX, PISD, PITPNB, PITPNC1, PITPNM1, PITPNM2, PIWIL2, PIWIL4, PJA2, PJVK, PKD1, PKM, PKMYT1, PKN1, PKN2, PLA2G4B, PLA2G6, PLAC8,
PLAT, PLAU, PLAUR, PLCB1, PLCG2, PLCXD2, PLD1, PLD2, PLEC, PLEKHA2, PLEKHA3, PLEKHA8, PLEKHB1, PLEKHF1, PLEKHG1, PLEKHG4, PLEKHH1, PLEKHH2, PLEKHM1, PLEKHM3, PLEKHN1, PLEKHO2, PLIN2, PLIN3, PLK2,
PLK3, PLP2, PLPP1, PLPP4, PLPP5, PLPPR3, PLS3, PLSCR1, PLXNA2, PLXNB3, PLXNC1, PMAIP1, PMEL, PMEPA1, PNKD, PNMA8C, PNO1, PNP, PNPLA1, PNPLA2, PNRC1, PNRC2, POC1A, PODNL1, POGK,
POLD4, POLDIP3, POLG, POLI, POLN, POLR1A, POLR1D, POLR2E, POLR2H, POLR3B, POLR3G, POLR3K, POLRMT, POMGNT2, POMK, PON2, POR, POU2AF1, POU2F2, PPAN, PPARA, PPCDC, PPCS, PPDPF, PPFIA3,
PPFIBP2, PPHLN1, PPID, PPIL3, PPM1A, PPM1J, PPM1K, PPM1M, PPP1CA, PPP1CB, PPP1R11, PPP1R13B, PPP1R14B, PPP1R16B, PPP1R21, PPP1R26, PPP1R3C, PPP1R9B, PPP2CA, PPP2R1A, PPP2R2A, PPP2R5A, PPP2R5C, PPP3CA, PPP3R1,
PPP4R1, PPP6R1, PRAG1, PRCC, PRCD, PRCP, PRDM1, PRDM10, PRDM11, PRDM2, PRDM8, PRDX2, PRDX5, PRELID2, PRELID3A, PRF1, PRICKLE3, PRIM1, PRKAA1, PRKAB1, PRKACA, PRKACB, PRKAG2, PRKAR1B, PRKAR2A,
PRKAR2B, PRKCA, PRKCB, PRKCD, PRKCH, PRKCI, PRKD2, PRKRA, PRMT1, PRMT2, PRMT2IP, PRMT3, PRNP, PROKR1, PROSER1, PRPF39, PRPF40B, PRPSAP1, PRPSAP2, PRR3, PRR5, PRR5-ARHGAP8, PRR7, PRSS12, PRSS16,
PRSS22, PRSS23, PRSS27, PRSS56, PRUNE2, PRXL2A, PRXL2B, PRXL2C, PSAT1, PSD4, PSEN2, PSMA4, PSMA7, PSMB10, PSMB8, PSMB9, PSMD13, PSME1, PSME2, PSMG1, PSMG2, PSTK, PSTPIP1, PTBP1, PTCHD1,
PTDSS1, PTER, PTGER1, PTGER2, PTGER4, PTGES2, PTGES3, PTGES3L, PTGIR, PTGR3, PTGS1, PTGS2, PTH2, PTK2, PTK2B, PTK6, PTMA, PTP4A1, PTPA, PTPN1, PTPN18, PTPN4, PTPN6, PTPN7, PTPN9,
PTPRCAP, PTPRE, PTPRF, PTPRG, PTTG1IP, PUM1, PUM2, PURB, PVR, PVRIG, PXN, PYM1, PYURF, QDPR, QPCTL, QTGAL, QTMAN, RAB11FIP1, RAB11FIP4, RAB19, RAB21, RAB22A, RAB26, RAB27B, RAB30,
RAB43, RAB4B, RAB5A, RAB5B, RAB7A, RABGGTA, RABIF, RAC2, RACK1, RAD21, RAD23A, RAD50, RAD51D, RAD9B, RAI1, RALGDS, RANBP10, RAP1B, RAP1GAP2, RAPGEF3, RAPGEF5, RAPGEF6, RARA, RARG, RASA2,
RASAL1, RASAL3, RASD2, RASGEF1B, RASGEF1C, RASGRP1, RASGRP2, RASGRP3, RASSF1, RASSF2, RASSF5, RASSF6, RASSF7, RBBP4, RBBP8, RBCK1, RBFA, RBKS, RBM25, RBM27, RBM4B, RBM7, RBMS1, RBPJ, RBSN,
RCBTB1, RCBTB2, RCC2, RCL1, RCN3, RCOR1, RCSD1, RDH13, RDX, REC8, RECK, RELL1, RELT, REPIN1, RER1, RESF1, RETREG1, RETREG2, RETREG3, REXO5, RFC2, RFFL, RFTN1, RFX2, RFX7,
RGCC, RGL2, RGL4, RGP1, RGS10, RGS12, RGS16, RGS2, RGS3, RGS9BP, RHBDD1, RHBDF2, RHBDL3, RHCE, RHEB, RHEX, RHOBTB3, RHOF, RHOG, RHOH, RHOQ, RIC8A, RICTOR, RILP, RILPL2,
RIMS2, RIMS3, RIN1, RIN3, RINL, RIOK3, RIPK2, RIPK3, RIPK4, RIPOR1, RIPOR2, RMC1, RMND1, RNASEK, RNASEK-C17orf49, RND1, RNF103, RNF121, RNF122, RNF13, RNF14, RNF144B, RNF145, RNF166, RNF168,
RNF187, RNF31, RNH1, RNPEPL1, RO60, ROBO3, ROCK1, ROM1, RORC, RPA1, RPA3, RPAP3, RPH3AL, RPL12, RPL22L1, RPL28, RPL6, RPS17, RPS19, RPS6, RPS6KA1, RPS6KA2, RPS6KA4, RPS6KA5, RPSA,
RPTOR, RRAS2, RREB1, RSAD2, RSPH1, RSPH14, RSRP1, RTCA, RTF2, RTL8A, RTL8B, RTP5, RUBCNL, RUNDC1, RUNX1, RUNX2, RUNX3, RUSC1, RWDD3, RWDD4, RYBP, S100A10, S100A11, S100A2, S100A4,
S100A6, S100PBP, S1PR1, S1PR4, SAAL1, SAC3D1, SACK1G, SACM1L, SAMD10, SAMD11, SAMD14, SAMD15, SAMD3, SAMD4A, SANBR, SAP30BP, SAR1A, SARDH, SARM1, SARS2, SASH3, SATB1, SATB2, SAYSD1, SBDS,
SBNO2, SC5D, SCAI, SCAMP1, SCD, SCIN, SCN8A, SCNN1A, SCO1, SCP2, SCPEP1, SCRIB, SCUBE1, SCUBE2, SDC4, SDCBP, SDE2, SDR39U1, SDSL, SEC11A, SEC14L2, SEC16A, SEC22C, SEC23A, SEC24A,
SEC24B, SEC31B, SECTM1, SELENOH, SELENOI, SELENOK, SELPLG, SEMA3C, SEMA4A, SEMA4C, SEMA4D, SEMA6D, SEMA7A, SENP3, SEPHS1, SEPTIN1, SEPTIN11, SEPTIN2, SEPTIN3, SEPTIN9, SERF2, SERGEF, SERP1, SERPINB1, SERPINB8,
SERPINH1, SERPINI1, SERTAD2, SESN1, SESN3, SET, SETD3, SETD7, SETD9, SETDB1, SETDB2, SETX, SEZ6L2, SF3A3, SFI1, SFMBT1, SFXN1, SGCA, SGK1, SGK3, SGMS1, SGMS2, SGPP2, SH2B3, SH2D2A,
SH2D3A, SH2D3C, SH2D4A, SH2D5, SH3BGRL3, SH3BP1, SH3BP2, SH3GL1, SH3KBP1, SH3PXD2A, SH3RF1, SH3RF2, SH3TC1, SH3YL1, SHARPIN, SHB, SHISA4, SHISA5, SHLD2, SHMT1, SHMT2, SHROOM3, SIAH1, SIAH2, SIDT2,
SIGLEC12, SIGLEC15, SIGMAR1, SIN3A, SIPA1, SIRPG, SIRT1, SIRT5, SIT1, SIX5, SKAP1, SKIL, SLA, SLAIN2, SLAMF1, SLC11A2, SLC12A8, SLC15A3, SLC15A4, SLC16A10, SLC16A13, SLC16A14, SLC16A3, SLC16A6, SLC17A3,
SLC17A9, SLC18B1, SLC1A3, SLC1A4, SLC1A5, SLC20A2, SLC22A23, SLC22A4, SLC22A5, SLC25A12, SLC25A15, SLC25A20, SLC25A22, SLC25A23, SLC25A24, SLC25A25, SLC25A37, SLC25A4, SLC25A44, SLC25A45, SLC25A6, SLC26A11, SLC26A4, SLC27A4, SLC2A1,
SLC2A12, SLC30A7, SLC31A1, SLC33A1, SLC34A1, SLC35A2, SLC35B3, SLC35C1, SLC35D3, SLC35E1, SLC35E2B, SLC35E4, SLC35F2, SLC35G1, SLC35H1, SLC37A2, SLC37A3, SLC38A1, SLC38A10, SLC38A2, SLC39A13, SLC39A8, SLC3A2, SLC41A1, SLC41A2,
SLC43A3, SLC44A1, SLC44A3, SLC48A1, SLC4A4, SLC4A5, SLC4A7, SLC50A1, SLC5A2, SLC67A1, SLC6A20, SLC6A6, SLC75A1, SLC7A6, SLC9A1, SLC9A7, SLC9A8, SLC9B1, SLC9C2, SLC9D1, SLCO3A1, SLCO4A1, SLCO4C1, SLF2, SLFN12L,
SLFN13, SLFN5, SMAD1, SMAD2, SMAD3, SMAD4, SMAD6, SMAD7, SMARCA2, SMARCA5, SMARCAL1, SMARCB1, SMARCC1, SMARCD3, SMC6, SMDT1, SMG1, SMG5, SMG6, SMG9, SMIM14, SMIM19, SMOX, SMPD1, SMPD4,
SMURF2, SMYD4, SNAI1, SNAP25, SNAP47, SNAPC2, SNAPC3, SND1, SNED1, SNN, SNRK, SNRNP25, SNRNP70, SNRPD2, SNRPN, SNTB2, SNURF, SNX10, SNX11, SNX12, SNX20, SNX24, SNX3, SNX33, SNX5,
SOAT1, SOAT2, SOCS2, SOCS3, SOCS7, SOHLH2, SORBS3, SORD, SOX12, SP100, SP110, SP140, SP140L, SP3, SP6, SPAG1, SPAG4, SPATA12, SPATA13, SPATA17, SPATA2L, SPATA4, SPATC1, SPATC1L, SPDYA,
SPEG, SPEN, SPG11, SPHK1, SPIN4, SPINT2, SPIRE1, SPMIP4, SPN, SPNS3, SPOCD1, SPOCK2, SPOCK3, SPON2, SPOP, SPOPL, SPR, SPRED2, SPRY1, SPRY2, SPRY4, SPRYD3, SPSB1, SPSB2, SPTB,
SPTBN5, SPTLC2, SPX, SQOR, SQSTM1, SRBD1, SRC, SREBF1, SREBF2, SRGN, SRI, SRRM3, SRSF2, SRSF5, SS18, SSBP3, SSH1, SSH3, ST3GAL1, ST3GAL5, ST3GAL6, ST6GAL1, ST6GALNAC2, ST6GALNAC4, ST6GALNAC6,
STAC, STAG2, STAG3, STAMBPL1, STARD4, STARD8, STARD9, STAT1, STAT2, STAT3, STAT4, STAT5A, STAT6, STAU2, STC2, STIM1, STIM2, STING1, STK10, STK11, STK11IP, STK17B, STK26, STK3, STK4,
STK40, STKLD1, STMN1, STMN3, STMND1, STOML1, STOX2, STPG1, STRADB, STT3B, STX10, STX11, STX16, STX16-NPEPL1, STX3, STX8, STXBP1, STXBP4, STYK1, STYXL1, SUB1, SUCLA2, SUGCT, SUN2, SUOX,
SUPT4H1, SUPT5H, SURF4, SUSD3, SUSD4, SUV39H2, SVBP, SVIL, SVIP, SYCE1L, SYK, SYNCRIP, SYNE1, SYNGAP1, SYNGR2, SYT11, SYTL1, SYTL2, SYTL3, SZRD1, TAB3, TACC1, TAF15, TAF4B, TAF9B,
TAFA2, TAFAZZIN, TAGLN2, TAMALIN, TANGO6, TAOK1, TAOK3, TAPBP, TASOR2, TBC1D1, TBC1D10B, TBC1D10C, TBC1D16, TBC1D22A, TBC1D22B, TBC1D23, TBC1D24, TBC1D2B, TBC1D32, TBC1D4, TBC1D7, TBCD, TBKBP1, TBL1X, TBL1XR1,
TBL3, TBPL1, TBX21, TBXAS1, TCAIM, TCAP, TCEA1, TCEA2, TCF12, TCF25, TCF7, TCF7L1, TCN2, TCP1, TCP11, TCP11L1, TCP11L2, TCTA, TCTN1, TDG, TDP1, TDRD3, TEC, TECPR2, TENM1,
TENT4A, TENT4B, TENT5C, TEP1, TERF2IP, TESC, TESK2, TESPA1, TET2, TET3, TEX19, TEX264, TEX30, TEX9, TFDP1, TFEB, TFRC, TG, TGFA, TGFB1, TGFBR1, TGFBR2, TGFBR3L, TGFBRAP1, TGIF1,
TGIF2, TGM5, THAP1, THAP12, THAP8, THOC1, THRA, TIAM2, TICAM2, TIFA, TIGD2, TIGD4, TIGD6, TIMM17A, TIMM21, TIMP2, TIPE1, TIPE3, TIPIN, TIRAP, TJP1, TJP2, TK2, TLCD1, TLE2,
TLE3, TLE4, TLE5, TLK2, TLR5, TLR9, TM2D3, TM4SF5, TM6SF1, TM7SF3, TM9SF2, TMBIM1, TMBIM6, TMC6, TMC8, TMCC2, TMEM107, TMEM11, TMEM117, TMEM121, TMEM123, TMEM131, TMEM132A, TMEM134, TMEM138,
TMEM140, TMEM144, TMEM161B, TMEM165, TMEM170B, TMEM171, TMEM178B, TMEM18, TMEM184A, TMEM185B, TMEM187, TMEM200A, TMEM201, TMEM217, TMEM221, TMEM229B, TMEM230, TMEM242, TMEM243, TMEM256, TMEM256-PLSCR3, TMEM259, TMEM263, TMEM266, TMEM42,
TMEM45A, TMEM50A, TMEM60, TMEM62, TMEM63B, TMEM63C, TMEM69, TMEM70, TMEM71, TMEM79, TMEM87A, TMEM91, TMEM9B, TMSB10, TMSB4X, TMT1B, TMTC2, TMTC3, TMUB2, TMX4, TNC, TNF, TNFAIP3, TNFAIP8, TNFRSF10A,
TNFRSF10B, TNFRSF10D, TNFRSF11A, TNFRSF14, TNFRSF18, TNFRSF1A, TNFRSF21, TNFRSF25, TNFRSF4, TNFRSF8, TNFRSF9, TNFSF10, TNFSF12, TNFSF13, TNFSF14, TNFSF15, TNFSF4, TNIK, TNIP1, TNIP2, TNIP3, TNK1, TNK2, TNKS2, TNNI2,
TNNI3K, TNPO1, TNPO3, TNRC6B, TNRC6C, TNS3, TNS4, TOB1, TOB2, TOM1, TOM1L1, TOM1L2, TOMM20L, TOMM22, TOMM70, TOP1, TOP1MT, TOP6BL, TOPBP1, TOR3A, TOR4A, TP53BP1, TP53BP2, TP53I11, TP53I13,
TP53I3, TP53TG5, TPGS1, TPK1, TPM4, TPP2, TPR, TPRN, TPT1, TRA2B, TRABD, TRABD2A, TRADD, TRAF1, TRAF2, TRAF3IP2, TRAF3IP3, TRAJ22, TRAJ5, TRAJ7, TRAK1, TRAK2, TRAM2, TRANK1, TRAPPC10,
TRAPPC11, TRAPPC12, TRAPPC14, TRAPPC3, TRAPPC5, TRAPPC8, TRBJ2-1, TRBJ2-2, TRBV13, TRBV27, TRBV7-3, TREML2, TRIB1, TRIB3, TRIM13, TRIM14, TRIM15, TRIM2, TRIM25, TRIM26, TRIM28, TRIM36, TRIM47, TRIM56, TRIM59,
TRIM65, TRIM71, TRIM8, TRIM9, TRIOBP, TRIP10, TRIP4, TRMT10A, TRMT112, TRMT44, TRMT9B, TRNAU1AP, TRPC4AP, TRPT1, TRPV2, TRPV3, TSACC, TSC22D1, TSC22D3, TSC22D4, TSEN54, TSGA10, TSKU, TSLIG3C, TSLP,
TSNAXIP1, TSPAN14, TSPAN18, TSPAN32, TSPAN4, TSPAN5, TSPO, TSPOAP1, TSR1, TTC12, TTC13, TTC16, TTC19, TTC22, TTC24, TTC38, TTC39A, TTC39B, TTC39C, TTC6, TTC7A, TTC7B, TTF2, TTI2, TTK,
TTL, TTLL1, TTLL10, TTLL11, TTLL12, TTLL13, TTYH3, TUBA1C, TUBA4A, TUBA4B, TUBB3, TUBG2, TUBGCP5, TUFT1, TUT1, TUT4, TUT7, TWF2, TXK, TXNDC2, TXNL4A, TXNRD1, TYMP, TYMS, TYRO3,
TYW1, TYW5, UACA, UAP1, UAP1L1, UBA2, UBA3, UBA6, UBALD1, UBALD2, UBAP2, UBASH3A, UBB, UBC, UBE2C, UBE2D3, UBE2E1, UBE2E3, UBE2J1, UBE2L5, UBE2Q1, UBE2R2, UBE2S, UBE2Z, UBE4A,
UBE4B, UBTD1, UBTF, UBXN1, UBXN11, UCHL5, UCKL1, UCN2, UCP2, UEVLD, UFM1, UFSP1, UGGT1, UGP2, UHRF1, UMODL1, UNC119, UNC45A, UNC93B1, UPF3B, UPK3A, UPP1, UPP2, UPRT, UQCC1,
UQCC6, UQCRC2, URGCP, URGCP-MRPS24, UROS, USB1, USF2, USHBP1, USP12, USP2, USP22, USP3, USP32, USP35, USP41P, USP44, USP7, USP9X, UST, UTP11, UTP23, UTP25, UTRN, UTS2B, UXS1,
VAC14, VAMP1, VAMP4, VAPA, VARS1, VASH1, VASP, VAV3, VDR, VEGFA, VEZT, VGLL2, VGLL3, VGLL4, VIM, VIPR1, VIRMA, VLDLR, VPS13D, VPS16, VPS29, VPS35L, VPS36, VPS37C, VPS45,
VPS9D1, VSIG8, VWA7, WAC, WARS1, WAS, WASL, WBP1L, WDFY1, WDFY4, WDR1, WDR11, WDR24, WDR25, WDR26, WDR27, WDR35, WDR37, WDR4, WDR41, WDR45, WDR5, WDR55, WDR5B, WDR6,
WDR62, WDR70, WDR73, WDR82, WDR90, WDR93, WFDC2, WHRN, WIPF1, WIZ, WNT10A, WNT10B, WWC3, WWP2, XAF1, XBP1, XIAP, XKR5, XPA, XPNPEP1, XPO1, XRN2, XTBD1, XXYLT1, XYLT1,
YAE1, YAF2, YARS1, YBX2, YBX3, YEATS2, YOD1, YPEL3, YPEL4, YWHAQ, YWHAZ, ZACN, ZAP70, ZAR1L, ZBED11, ZBED2, ZBED3, ZBED4, ZBP1, ZBTB1, ZBTB10, ZBTB12, ZBTB14, ZBTB17, ZBTB18,
ZBTB20, ZBTB25, ZBTB26, ZBTB32, ZBTB33, ZBTB35, ZBTB37, ZBTB45, ZBTB7A, ZBTB7B, ZBTB9, ZC2HC1C, ZC3H12A, ZC3H12C, ZC3H12D, ZC3H13, ZC3H15, ZC3H4, ZC3H6, ZC3H7A, ZCCHC2, ZCCHC24, ZCWPW1, ZCWPW2, ZDHHC14,
ZDHHC15, ZDHHC16, ZDHHC17, ZDHHC23, ZDHHC8, ZDHHC9, ZEB1, ZFAND4, ZFAND5, ZFP2, ZFP3, ZFP36, ZFP36L1, ZFP41, ZFP62, ZFP69B, ZFPM2, ZFX, ZFYVE28, ZG16B, ZHX2, ZMIZ1, ZMYM1, ZMYM2, ZMYM3,
ZMYND12, ZMYND8, ZNF101, ZNF18, ZNF181, ZNF212, ZNF239, ZNF263, ZNF276, ZNF277, ZNF280D, ZNF292, ZNF3, ZNF320, ZNF321P, ZNF333, ZNF33A, ZNF33B, ZNF34, ZNF354B, ZNF362, ZNF365, ZNF367, ZNF385C, ZNF395,
ZNF408, ZNF410, ZNF425, ZNF441, ZNF443, ZNF444, ZNF451, ZNF487, ZNF491, ZNF516, ZNF530, ZNF563, ZNF575, ZNF580, ZNF581, ZNF583, ZNF584, ZNF592, ZNF593, ZNF599, ZNF614, ZNF639, ZNF641, ZNF644, ZNF672,
ZNF674, ZNF697, ZNF704, ZNF710, ZNF740, ZNF746, ZNF75D, ZNF764, ZNF768, ZNF771, ZNF774, ZNF775, ZNF785, ZNF786, ZNF8, ZNF816, ZNF821, ZNF831, ZNF844, ZNF846, ZNF860, ZNRD2, ZNRF1, ZNRF2, ZP3,
ZPBP2, ZRANB3, ZRSR2, ZSCAN23, ZSWIM6, ZSWIM7, ZYG11A, ZYX
